Organism: Homo sapiens
Source: Harmonizome dataset GeneRIF Biological Term Annotations
Set type: biological term
Association: gene-biological term associations from literature-supported statements describing functions of genes
Measurement: association by literature curation

Genes (17):
- ADRB2 (adrenoceptor beta 2)
- CFTR (CF transmembrane conductance regulator)
- CXCR1 (C-X-C motif chemokine receptor 1)
- ELANE (elastase, neutrophil expressed)
- FCN2 (ficolin 2)
- IFNG (interferon gamma)
- JMJD6 (jumonji domain containing 6, arginine demethylase and lysine hydroxylase)
- MBL2 (mannose binding lectin 2)
- MMP1 (matrix metallopeptidase 1)
- MMP8 (matrix metallopeptidase 8)
- MMP9 (matrix metallopeptidase 9)
- SCNN1B (sodium channel epithelial 1 subunit beta)
- SCNN1G (sodium channel epithelial 1 subunit gamma)
- SERPINA1 (serpin family A member 1)
- TAP1 (transporter 1, ATP binding cassette subfamily B member)
- TAP2 (transporter 2, ATP binding cassette subfamily B member)
- TLR2 (toll like receptor 2)

Gene list: bronchiectasis
A bronchial disease that is a chronic inflammatory condition of one or more bronchi or bronchioles marked by dilatation and loss of elasticity of the walls resulting from damage to the airway wall leading to the formation of small sacs on the bronchial wall and impairment of cilia mobility in the lung. Inflammation of the bronchial wall increases mucus secretion which serves as a breeding ground for bacteria. Bronchiectasis is caused by repeated respiratory infections, immune deficiency disorders, hereditary disorders (cystic fibrosis or primary ciliary dyskinesia), mechanical factors (inhaled object or a lung tumor) or inhaling toxic substances. (Human Disease Ontology, DOID_9563)
